DNA modification
Homo sapiens, Harmonizome dataset GO Biological Process Annotations 2023

The covalent alteration of one or more nucleotide sites in DNA, resulting in a change in its properties. (Gene Ontology, GO_0006304)

Link: http://amigo.geneontology.org/amigo/term/GO_0006304
Set type: biological process
Association: gene-biological process associations from curated gene annotations
Measurement: association by literature curation

Genes (18):
EXOSC3, EXOSC4, EXOSC5, EXOSC6, MBD4, MPG, MUTYH, NEIL1, NEIL2, NEIL3, NTHL1, OGG1, PARP1, PARP2, PARP3, SMUG1, TDG, UNG
